# thymidine kinase activity

Organism: Sus scrofa
Source: Gene Ontology annotations
Aspect: molecular function
Evidence codes: IBA biological aspect of ancestor; IEA electronic annotation

Catalysis of the reaction: ATP + thymidine = ADP + thymidine 5'-phosphate.

Genes annotated directly (2):
- TK1 (thymidine kinase 1): enables, IEA; IBA
- TK2 (thymidine kinase 2): enables, IEA; IBA

Identifier: GO:0004797
Parent terms: is a deoxynucleoside kinase activity
